brittle cornea syndrome 1
Homo sapiens, Rat Genome Database disease ontology annotations

An Ehlers-Danlos syndrome that is characterized by blue sclerae, corneal rupture after minor trauma, keratoconus or keratoglobus, hyperelasticity of the skin, and hypermobility of the joints and has material basis in homozygous mutation in the ZNF469 gene on chromosome 16q24.

Identifier: DOID:14775
Synonyms: BCS1; CORNEAL FRAGILITY KERATOGLOBUS, BLUE SCLERAE AND JOINT HYPERMOBILITY; Corneal fragility, keratoglobus, blue sclerae, joint hyperextensibility; dysgenesis mesodermalis corneae et sclerae; EDS6B; Ehlers-Danlos syndrome 6B
Parent terms: is a autosomal recessive disease; is a Brittle Cornea Syndrome
Evidence codes: EXP inferred from experiment; IAGP association of genotype and phenotype; ISS sequence or structural similarity

Genes annotated directly (3):
- LOC130059718: IAGP from ClinVar
- PRDM5 (PR/SET domain 5): IAGP from ClinVar PMID:28492532
- ZNF469 (zinc finger protein 469): EXP from CTD PMID:18452888; IAGP from ClinVar; IAGP from OMIM; 9 more
